Compound: AF-DX 116
Species: Homo sapiens
Database: Probes & Drugs

Targets (7):
- CHRM1 (cholinergic receptor muscarinic 1): antagonist; biochemical pActivity 6.2; cellular pActivity 6.75
- CHRM2 (cholinergic receptor muscarinic 2): antagonist; biochemical pActivity 6.95; cellular pActivity 7.28
- CHRM3 (cholinergic receptor muscarinic 3): antagonist; biochemical pActivity 6.1
- CHRM4 (cholinergic receptor muscarinic 4): biochemical pActivity 5.89
- CHRM5 (cholinergic receptor muscarinic 5): biochemical pActivity 5.89
- MACHR-A: biochemical pActivity 5.88
- MAPK1 (mitogen-activated protein kinase 1): biochemical pActivity 4.6
